Organism: Canis lupus familiaris
Source: Gene Ontology annotations
Aspect: biological process
Evidence codes: IBA biological aspect of ancestor; IEA electronic annotation

Genes annotated directly (2):
- PAPSS1: involved in, IEA
- PAPSS2: involved in, IBA; IEA

GO term: 3'-phosphoadenosine 5'-phosphosulfate biosynthetic process
The chemical reactions and pathways resulting in the formation of 3'-phosphoadenosine 5'-phosphosulfate, a naturally occurring mixed anhydride. It is an intermediate in the formation of a variety of sulfo compounds in biological systems.
Identifier: GO:0050428
Synonyms: 3'-phosphoadenosine 5'-phosphosulfate anabolism; 3'-phosphoadenosine 5'-phosphosulfate biosynthesis; 3'-phosphoadenosine 5'-phosphosulfate formation; 3'-phosphoadenosine 5'-phosphosulfate synthesis; 3'-phosphoadenosine 5'-phosphosulphate biosynthesis; 3'-phosphoadenosine 5'-phosphosulphate biosynthetic process
Parent terms: is a purine ribonucleotide biosynthetic process; is a purine ribonucleoside bisphosphate biosynthetic process; is a sulfur compound biosynthetic process; is a 3'-phosphoadenosine 5'-phosphosulfate metabolic process
